# acquired thermotolerance: increased

Organism: Saccharomyces cerevisiae S288C
Source: Saccharomyces Genome Database phenotype annotations

The ability to survive a period of exposure to an acute heat shock after brief pretreatment at a mildly elevated temperature.

Genes whose perturbation gives this phenotype (3):
- NMA111 (Nma111p): null, classical genetics, elevated temperature (50°C) | preincubation at 37 °C (30min) PMID:14657274
- NTH1 (alpha,alpha-trehalase NTH1): null, classical genetics, elevated temperature (51°C) PMID:30007297
- TFS1 (Tfs1p): null, classical genetics, heat shock (55°C), pretreatment at 37 deg C for 1 hour, followed by heat shock for 20-30 min; 5-10 fold more resistant PMID:15075275
